Phenotype: increased hemangioma incidence
Species: Mus musculus
Database: Mouse Genome Informatics, Mammalian Phenotype annotations of single-gene genotypes
Description: greater than the expected number of benign tumors characterized by blood-filled spaces lined by benign endothelial cells, occurring in a specific population in a given time period; a cavernous hemangioma is characterized by large endothelial spaces (caverns), and a capillary hemangioma is characterized by small endothelial spaces
Identifier: MP:0002947
Synonyms: increased haemangioma incidence
Parent terms: is a increased classified tumor incidence
Child terms with annotated genes: increased hepatic hemangioma incidence (5); increased retina hemangioma incidence (1)

Genes whose perturbation gives this phenotype (26):
- Iqgap2 (IQ motif containing GTPase activating protein 2): Iqgap2<tm1Vs>/Iqgap2<tm1Vs> PMID:18180285
- Flvcr2 (feline leukemia virus subgroup C cellular receptor 2): Flvcr2<tm1a(EUCOMM)Hmgu>/Flvcr2<tm1a(EUCOMM)Hmgu>
- Hmgn1 (high mobility group nucleosomal binding domain 1): Hmgn1<tm1Mbus>/Hmgn1<tm1Mbus> PMID:16061652
- Pth1r (parathyroid hormone 1 receptor): Pth1r<tm1a(EUCOMM)Hmgu>/Pth1r<tm1a(EUCOMM)Hmgu>
- Trappc9 (trafficking protein particle complex 9): Trappc9<tm1a(EUCOMM)Wtsi>/Trappc9<tm1a(EUCOMM)Wtsi>
- Actb (actin, beta): Actb<tm1(PyVT)Arge>/Actb<+> PMID:14661057
- Unk (unkempt family zinc finger): Unk<tm1a(KOMP)Wtsi>/Unk<tm1a(KOMP)Wtsi>
- Slc20a2 (solute carrier family 20, member 2): Slc20a2<tm1a(EUCOMM)Wtsi>/Slc20a2<tm1a(EUCOMM)Wtsi>
- Stk11 (serine/threonine kinase 11): Stk11<tm1Tpm>/Stk11<+> PMID:12218179
- Rala (Ras like proto-oncogene A): Rala<tm1a(EUCOMM)Wtsi>/Rala<tm1a(EUCOMM)Wtsi>
- Hmgxb3 (HMG box domain containing 3): Hmgxb3<tm1a(EUCOMM)Wtsi>/Hmgxb3<tm1a(EUCOMM)Wtsi>
- Pten (phosphatase and tensin homolog): Pten<tm1.1Hwu>/Pten<+> PMID:16818619
- Pms2 (PMS1 homolog2, mismatch repair system component): Pms2<tm1.1Wed>/Pms2<tm1.1Wed> PMID:20624957
- B9d2 (B9 protein domain 2): B9d2<tm1a(EUCOMM)Wtsi>/B9d2<tm1a(EUCOMM)Wtsi>
- Tsc1 (TSC complex subunit 1): Tsc1<tm1Hin>/Tsc1<+> PMID:11438694
- Auts2 (autism susceptibility candidate 2): Auts2<em1(IMPC)Wtsi>/Auts2<em1(IMPC)Wtsi>
- Cbx6 (chromobox 6): Cbx6<tm1a(EUCOMM)Wtsi>/Cbx6<tm1a(EUCOMM)Wtsi>
- Adamts3 (ADAM metallopeptidase with thrombospondin type 1 motif 3): Adamts3<tm1b(KOMP)Wtsi>/Adamts3<tm1b(KOMP)Wtsi>
- Fdxr (ferredoxin reductase): Fdxr<tm1Xch>/Fdxr<+> PMID:28747430
- Tusc2 (tumor suppressor 2, mitochondrial calcium regulator): Tusc2<tm1Avi>/Tusc2<tm1Avi> PMID:17318811; Tusc2<tm1Avi>/Tusc2<+> PMID:17318811
- Rint1 (RAD50 interactor 1): Rint1<tm1Whl>/Rint1<+> PMID:17470549
- Xpnpep1 (X-prolyl aminopeptidase (aminopeptidase P) 1, soluble): Xpnpep1<tm1a(KOMP)Wtsi>/Xpnpep1<tm1a(KOMP)Wtsi>
- Rundc1 (RUN domain containing 1): Rundc1<tm1b(EUCOMM)Wtsi>/Rundc1<tm1b(EUCOMM)Wtsi>
- Trp53 (transformation related protein 53): Trp53<tm1Tyj>/Trp53<tm1Tyj> PMID:11696456
- Tbrg1 (transforming growth factor beta regulated gene 1): Tbrg1<tm1a(KOMP)Wtsi>/Tbrg1<tm1a(KOMP)Wtsi> PMID:25393878
- Fbxo4 (F-box protein 4): Fbxo4<tm1.1Jadi>/Fbxo4<+> PMID:21911473; Fbxo4<tm1.1Jadi>/Fbxo4<tm1.1Jadi> PMID:21911473

Further genes annotated to more specific terms (4):
- Tsc2 (TSC complex subunit 2)
- Vhl (von Hippel-Lindau tumor suppressor)
- Ints15 (integrator complex subunit 15)
- Gnmt (glycine N-methyltransferase)
